# Endothelial cell, Stomach, Gastric cancer

Organism: Homo sapiens
Source: CellMarker 2.0
Tissue: Stomach
Condition: Gastric cancer

Marker genes (6):
- CLDN5 (claudin 5): experiment (PMID 32685004)
- CDH5 (cadherin 5): experiment (PMID 32685004)
- MCAM (melanoma cell adhesion molecule): experiment (PMID 32685004)
- PECAM1 (platelet and endothelial cell adhesion molecule 1): experiment (PMID 32685004)
- VWF (von Willebrand factor): experiment (PMID 32685004)
- ENG (endoglin): experiment (PMID 32685004)

Cell Ontology: CL:0000115
Papers: Nuclear MYH9-induced CTNNB1 transcription, targeted by staurosporin, promotes gastric cancer cell anoikis resistance and metastasis. Theranostics 2020 (PMID 32685004)
